Gene list: PMC3102668-pone.0019774.s020.xls-LR7 Vs LR6-up Regulation-Human Gene
Species: Homo sapiens
Database: Enrichr library Rummagene signatures
Study: PMC3102668
Set type: gene sets mined from supplementary tables of open-access papers
Resource: https://rummagene.com/

Labelled up (29):
- FDFT1 (farnesyl-diphosphate farnesyltransferase 1)
- HACD1 (3-hydroxyacyl-CoA dehydratase 1)
- PINK1 (PTEN induced kinase 1)
- MAP1LC3A (microtubule associated protein 1 light chain 3 alpha)
- CXCL13 (C-X-C motif chemokine ligand 13)
- SLC37A4 (solute carrier family 37 member 4)
- LDHA (lactate dehydrogenase A)
- TAP1 (transporter 1, ATP binding cassette subfamily B member)
- SGCD (sarcoglycan delta)
- KDELR1 (KDEL endoplasmic reticulum protein retention receptor 1)
- ING2 (inhibitor of growth family member 2)
- LGALS3BP (galectin 3 binding protein)
- FOXK2 (forkhead box K2)
- PIGC (phosphatidylinositol glycan anchor biosynthesis class C)
- RNF130 (ring finger protein 130)
- VDAC1 (voltage dependent anion channel 1)
- PABPC4 (poly(A) binding protein cytoplasmic 4)
- PDLIM7 (PDZ and LIM domain 7)
- SYPL1 (synaptophysin like 1)
- EPHX1 (epoxide hydrolase 1)
- CCNI (cyclin I)
- GET3 (guided entry of tail-anchored proteins factor 3, ATPase)
- CD74 (CD74 molecule)
- SSU72 (SSU72 homolog, RNA polymerase II CTD phosphatase)
- UBL7 (ubiquitin like 7)
- PAIP1 (poly(A) binding protein interacting protein 1)
- GPD1L (glycerol-3-phosphate dehydrogenase 1 like)
- HNRNPDL (heterogeneous nuclear ribonucleoprotein D like)
- MLF1 (myeloid leukemia factor 1)
